# Survival

Organism: Homo sapiens
Source: Enrichr library PhenGenI Association 2021
Set type: genes mapped to variants associated with a trait
Resource: https://www.ncbi.nlm.nih.gov/gap/phegeni

Genes (77):
ACTRT1, ALDH4A1, C10orf71-AS1, CACNA2D1, CAMK2D, CAMTA1, CCDC3, CCDC85C, CENPC, CHCHD2P7, CNTNAP2, CPEB3, CYB5AP5, DGKI, DGKK, DMP1, DNAH6, ECHDC3, ELOVL5, FENDRR, FER, GLULP6, GRIK2, GRM8, ID2,
ID4, IDE, IGBP1P5, IL19, ITGA11, KIDINS220, LBH, LCLAT1, LDHBP3, LINC00290, LINC00917, LOC100506403, LOC101927668, LOC101928167, LOC101928859, LOC102724651, LOC90768, LOHAN2, LPCAT2, LRRC4C, MAP7, MIR4275, MIR548Q, NARS2, NCKAP5,
NOVA1, NPAS3, OTUD7A, PCBP2P3, PIGH, PKNOX2, PNPLA10P, PROSER2, PSD3, PSMA7P1, PTCH1, R3HDM2P2, RAD51B, RNA5SP109, RPL29P17, RPL31P39, RPL7P61, RPS17P8, RPS23P3, SDR9C7, SLC9A9, SPAG16, SUCLG2, TCF4, TMEM273,
UBE2CP4, ZNF613
